Organism: Homo sapiens
Source: ChEA3 tissue library, skin
Content: genes co-expressed with the factor in samples of this tissue

Co-expressed genes (300):
PPM1L AFF1 MAP3K1 FAM135A RMND5A LRRC8B NEBL P2RY1 TET3 TPRG1 ABLIM1 FEM1B TIAM1 ATF7IP FHIP1A GAN FGFR2 BCL11B MBTD1 PPM1B GRHL2 ZNRF2 ARAP2 LONRF1 HIPK1
RORA BRWD3 PIK3C2B GRIP1 DLG2 FOXN3 AFTPH SPRY1 PLEKHA1 KIF21A DOCK9 HIPK3 HOOK1 TC2N FBXW7 ARL5A NAB1 ATAD2B GPBP1L1 LRATD1 KMT2E MPP7 PCF11 STK24 NMNAT3
EPPK1 SLC19A2 PDCD4 CPEB2 HOMER2 AADACL2 NFIB ZC3H6 ITM2B AXIN2 P2RY14 PGAP1 ETV3 MAL2 CXADR SIAH1 EPS15 PERP OTUD7A PCMTD1 SH3BGRL2 KLF5 LRRC1 CLEC2A SPOPL
CLCN3 RETREG1 UBE4B OSBPL8 CPEB3 TANC1 PPP4R3A SH3BP2 AUTS2 KLF8 CTNNBIP1 ID4 H3-3A YTHDC1 VPS36 NIPAL1 ARFGEF1 UBN2 BCL11A ZBTB43 DDI2 MAF NCOA2 EXPH5 ITM2A
YPEL2 ARHGEF35 PANK3 NAP1L2 EMB RPL22 PDZD2 TJP1 RELCH IL20RA SLC28A3 HAL CDK13 CD1A JMY MAFB IL33 IPMK ZNF711 MAST4 DSG1 PLEKHF2 LY75 RAB11A KIAA1671
ZNF273 TMEM168 MAP3K2 KLF11 TMEM106B ANKRD46 SELENOP GATM NUDT4 EXOC6B RAB6A RAB11FIP1 MKRN1 SLC44A1 CLINT1 GALNT1 KDM7A OTUD1 TRIM33 REST KRT77 MYO6 BTC HECA PANK1
N4BP2L1 CYP39A1 CLDN8 PPP1R2 SLC22A3 CCDC6 CD9 RAB14 PPP1R14C ELOVL7 LSM14A MARCHF1 PNRC1 PARD6G HOOK3 PLEKHG1 CLPX NFIA TMEM65 SH3D19 MFSD6 RABGAP1L ROBO1 RNF149 OCLN
GCH1 CD1E NPY1R LRIG2 GCA CYP4X1 COBL KLF3 KDM2B MPZL3 L3MBTL4 ENDOU PUM2 TET2 XK MREG ZBTB34 CYYR1 ARHGAP12 CSTA EIF4E3 BCL6 MRTFB SLC15A1 CTDSPL2
RAB10 PELI1 PTGER3 CLIP1 NPNT ITGA9 SESN3 FOSL2 ZC3H11A NECTIN4 MUC15 TAF1 MED13 ATP7A RAB3D GLCCI1 DSC3 HOPX CDC42SE2 KL CNTNAP3B HLF AK4 RAPGEF4 BPIFC
KIF13A ITPRID2 CSF2RB CDC50B MYLIP RNF144B SMARCA2 SLC9C1 CNOT6L TTC39B EGR3 ALG13 POLR2M HEY2 YTHDC2 SHTN1 NCCRP1 TULP4 CCL14 FOXQ1 EGLN1 SLC16A10 TNFRSF19 TAF4B AP1AR
SDR16C5 TNFRSF11A LDLRAD3 ANGPTL5 CD2AP RTN1 HYCC2 MAP4K5 TSPAN13 FAM13C CLCN4 PREPL ZNF431 GJA1 BMP7 GLB1L3 FBXO45 SLC49A4 CCSER2 LIFR NCOA3 SCEL GATA3 BRD10 GAB1
RAP2A AC025335.1 SH3RF2 SERPINB13 CNOT6 ELMOD1 MTURN TTC22 SLC22A5 BAZ2B CCDC152 MMD ZBTB33 GGTA1P RERGL SMAD4 PROM2 XRN1 LGALSL VANGL2 MIER3 ZNF770 BCL2 NHLRC2 HEATR5B

Transcription factor: FOXO1 (forkhead box O1)
